# Setd1a (SET domain containing 1A) (part 3 of 4)

Organism: Mus musculus
Source: TFLink, small- and large-scale evidence

Targets, continued:
Morf4l2, Morn1, Morn2, Morn4, Morn5, Mosmo, Mospd2, Mospd3, Mov10, Mov10l1, Moxd1, Mpc1, Mpc2, Mpdu1, Mpdz, Mpg, Mphosph10, Mphosph6, Mphosph8, Mphosph9, Mpi, Mplkip, Mpnd, Mpo, Mpp3,
Mpped2, Mprip, Mpst, Mpv17, Mpv17l, Mpv17l2, Mpz, Mpzl1, Mpzl2, Mpzl3, Mrap2, Mre11a, Mreg, Mrfap1, Mrgbp, Mrgpre, Mri1, Mrm1, Mrm2, Mrm3, Mrnip, Mro, Mroh1, Mroh4, Mroh5,
Mroh7, Mroh8, Mrpl1, Mrpl10, Mrpl11, Mrpl12, Mrpl13, Mrpl14, Mrpl15, Mrpl16, Mrpl17, Mrpl18, Mrpl19, Mrpl2, Mrpl20, Mrpl21, Mrpl22, Mrpl24, Mrpl27, Mrpl28, Mrpl3, Mrpl30, Mrpl32, Mrpl33, Mrpl34,
Mrpl35, Mrpl36, Mrpl37, Mrpl38, Mrpl39, Mrpl40, Mrpl41, Mrpl42, Mrpl43, Mrpl44, Mrpl45, Mrpl46, Mrpl47, Mrpl48, Mrpl49, Mrpl50, Mrpl51, Mrpl52, Mrpl53, Mrpl54, Mrpl55, Mrpl57, Mrpl58, Mrpl9, Mrps10,
Mrps11, Mrps12, Mrps14, Mrps15, Mrps16, Mrps17, Mrps18a, Mrps18b, Mrps18c, Mrps2, Mrps21, Mrps22, Mrps23, Mrps24, Mrps25, Mrps26, Mrps27, Mrps30, Mrps31, Mrps33, Mrps34, Mrps35, Mrps5, Mrps6, Mrps7,
Mrps9, Mrrf, Mrs2, Mrtfa, Mrtfb, Mrto4, Ms4a19, Msantd2, Msantd3, Msc, Msh2, Msh3, Msh4, Msh5, Msh6, Msi1, Msi2, Msl1, Msl2, Msl3, Msl3l2, Msmb, Msmo1, Msn, Msrb1,
Msrb2, Msrb3, Mst1r, Msto1, Msx1, Msx3, Mt-Cyb, Mt1, Mt2, Mt3, Mta1, Mta2, Mta3, Mtap, Mtarc2, Mtbp, Mtch1, Mtch2, Mtcl1, Mtcl2, Mtco1, Mtcp1, Mtdh, Mterf1a, Mterf1b,
Mterf2, Mterf3, Mterf4, Mtf1, Mtf2, Mtfmt, Mtfr1, Mtfr1l, Mtfr2, Mtg1, Mtg2, Mthfd1, Mthfd1l, Mthfd2, Mthfd2l, Mthfr, Mthfsd, Mtif2, Mtif3, Mtln, Mtm1, Mtmr1, Mtmr10, Mtmr11, Mtmr12,
Mtmr14, Mtmr2, Mtmr3, Mtmr4, Mtmr6, Mtmr7, Mtmr9, Mtnap1, Mtnd5, Mtnd6, Mtnr1a, Mto1, Mtor, Mtpap, Mtpn, Mtr, Mtres1, Mtrex, Mtrf1, Mtrf1l, Mtrr, Mtss1, Mtss2, Mttp, Mturn,
Mtus1, Mtus2, Mtx1, Mtx2, Mtx3, Muc1, Mul1, Mus81, Mutyh, Mvb12a, Mvb12b, Mvd, Mvk, Mvp, Mxd1, Mxd3, Mxd4, Mxi1, Mxra7, Mxra8, Myadm, Myadml2, Myb, Mybbp1a, Mybl2,
Myc, Mycbp, Mycbp2, Mycl, Mycn, Myd88, Mydgf, Myef2, Myg1, Myh10, Myh11, Myh14, Myh7b, Myh9, Myl12a, Myl12b, Myl4, Myl6, Myl6b, Mylip, Mylk, Mymx, Mynn, Myo10, Myo15a,
Myo15b, Myo18a, Myo19, Myo1b, Myo1c, Myo1d, Myo1e, Myo1h, Myo3a, Myo5a, Myo5b, Myo6, Myo7a, Myo9a, Myo9b, Myod1, Myof, Myorg, Mypn, Mypop, Myrf, Mysm1, Myt1l, Myzap, Mzf1,
Mzt1, Mzt2, N4bp1, N4bp2, N4bp2l1, N4bp2l2, N4bp3, Naa10, Naa11, Naa12, Naa15, Naa16, Naa20, Naa25, Naa30, Naa35, Naa38, Naa40, Naa50, Naa60, Naa80, Nab1, Nab2, Nabp1, Nabp2,
Nacc1, Nacc2, Nadk, Nadk2, Nadsyn1, Nae1, Naf1, Naga, Nagk, Naglu, Nagpa, Nags, Nalcn, Nampt, Nanog, Nanos1, Nanp, Nans, Nap1l4, Napa, Napb, Napepld, Napg, Naprt, Narf,
Nars1, Nars2, Nasp, Nat10, Nat3, Nat8f1, Nat8f2, Nat8f4, Nat8l, Nat9, Natd1, Nav1, Nav2, Nav3, Naxd, Naxe, Nbas, Nbdy, Nbea, Nbeal1, Nbeal2, Nbl1, Nbr1, Ncam1, Ncan,
Ncapd2, Ncapg, Ncapg2, Ncaph, Ncaph2, Ncbp1, Ncbp2, Ncbp2as2, Ncbp3, Ncdn, Nceh1, Ncf1, Ncf2, Ncf4, Nck1, Nck2, Nckap1, Nckap5l, Nckipsd, Ncln, Ncmap, Ncoa1, Ncoa2, Ncoa4, Ncoa5,
Ncoa6, Ncoa7, Ncor2, Ncs1, Ncstn, Ndc1, Ndc80, Nde1, Ndel1, Ndfip1, Ndfip2, Ndor1, Ndrg1, Ndrg2, Ndrg3, Ndrg4, Ndst1, Ndufa1, Ndufa10, Ndufa11, Ndufa12, Ndufa13, Ndufa2, Ndufa3, Ndufa5,
Ndufa6, Ndufa7, Ndufa8, Ndufa9, Ndufab1, Ndufaf1, Ndufaf2, Ndufaf3, Ndufaf4, Ndufaf5, Ndufaf6, Ndufaf7, Ndufaf8, Ndufb10, Ndufb11, Ndufb11b, Ndufb2, Ndufb3, Ndufb4, Ndufb5, Ndufb6, Ndufb7, Ndufb8, Ndufb9, Ndufc1,
Ndufc2, Ndufs1, Ndufs2, Ndufs3, Ndufs4, Ndufs5, Ndufs6, Ndufs7, Ndufs8, Ndufv1, Ndufv2, Ndufv3, Necab2, Necab3, Necap1, Necap2, Nectin1, Nectin2, Nectin3, Nedd1, Nedd4, Nedd4l, Nedd8, Nedd9, Nefh,
Nefl, Nefm, Negr1, Neil1, Neil2, Neil3, Nek1, Nek11, Nek2, Nek3, Nek4, Nek6, Nek7, Nek8, Nek9, Nelfa, Nelfb, Nelfcd, Nelfe, Nell1, Nell2, Nemf, Nemp1, Nemp2, Nes,
Net1, Neu1, Neu3, Neurl1a, Neurl1b, Neurl2, Neurl4, Neurod1, Neurod4, Neurog1, Nexn, Nf1, Nf2, Nfasc, Nfat5, Nfatc2, Nfatc2ip, Nfatc3, Nfatc4, Nfe2l1, Nfe2l2, Nfe2l3, Nfia, Nfib, Nfil3,
Nfix, Nfkb1, Nfkb2, Nfkbib, Nfkbid, Nfkbie, Nfkbil1, Nfkbiz, Nfrkb, Nfs1, Nfu1, Nfx1, Nfxl1, Nfya, Nfyb, Nfyc, Ngdn, Ngef, Ngly1, Ngrn, Nhej1, Nherf1, Nherf2, Nhlrc1, Nhlrc2,
Nhlrc3, Nhp2, Nhs, Nhsl1, Niban1, Niban2, Nicn1, Nicol1, Nid1, Nid2, Nif3l1, Nifk, Nim1k, Nin, Ninj1, Ninj2, Ninl, Nip7, Nipa2, Nipal2, Nipal3, Nipal4, Nipbl, Nipsnap1, Nipsnap2,
Nipsnap3b, Nisch, Nit1, Nit2, Nkain1, Nkain2, Nkain4, Nkap, Nkapd1, Nkapl, Nkd1, Nkd2, Nkiras1, Nkiras2, Nkrf, Nktr, Nkx2-3, Nkx2-4, Nkx2-5, Nkx3-1, Nkx6-1, Nkx6-2, Nle1, Nlgn2, Nlk,
Nln, Nlrp4f, Nlrx1, Nmb, Nmbr, Nmd3, Nme1, Nme2, Nme3, Nme4, Nme5, Nme6, Nme7, Nmnat1, Nmnat2, Nmnat3, Nmral1, Nmrk1, Nmt1, Nmt2, Nmu, Nnmt, Nnt, Noa1, Noazfp,
Nob1, Noc2l, Noc3l, Noc4l, Nod1, Nod2, Nog, Nol10, Nol11, Nol12, Nol3, Nol4, Nol4l, Nol6, Nol7, Nol8, Nol9, Nolc1, Nomo1, Nono, Nop10, Nop14, Nop16, Nop2, Nop53,
Nop56, Nop58, Nop9, Nopchap1, Nos1ap, Nosip, Notch1, Notch3, Noto, Notum, Nova1, Nova2, Nox4, Noxa1, Noxo1, Npas1, Npas2, Npat, Npc1, Npc2, Npcd, Npdc1, Npepl1, Npepps, Npff,
Npffr1, Npffr2, Nphp1, Nphp3, Nphp4, Npl, Nploc4, Npm1, Npm3, Nppb, Nppc, Npr1, Npr2, Nprl2, Nprl3, Nptn, Nptx1, Nptx2, Nptxr, Npy1r, Npy4r, Nqo1, Nqo2, Nr1d1, Nr1d2,
Nr1h2, Nr1h3, Nr2c1, Nr2c2, Nr2c2ap, Nr2e3, Nr2f2, Nr2f6, Nr3c2, Nr4a1, Nr4a2, Nr5a2, Nr6a1, Nradd, Nrarp, Nras, Nrbf2, Nrbp1, Nrbp2, Nrcam, Nrdc, Nrde2, Nrep, Nrf1, Nrg2,
Nrg4, Nrip1, Nrip3, Nrm, Nrn1l, Nrp1, Nrp2, Nrros, Nrsn1, Nrtn, Nrxn1, Nrxn2, Nrxn3, Nsa2, Nsd1, Nsd2, Nsd3, Nsdhl, Nsf, Nsfl1c, Nsg2, Nsl1, Nsmaf, Nsmce1, Nsmce2,
Nsmce3, Nsmce4a, Nsmf, Nsrp1, Nsun2, Nsun3, Nsun4, Nsun5, Nsun6, Nsun7, Nt5c, Nt5c2, Nt5c3, Nt5c3b, Nt5dc1, Nt5dc3, Nt5m, Ntan1, Ntaq1, Ntf5, Nthl1, Ntm, Ntmt1, Ntn1, Ntn3,
Ntn4, Ntn5, Ntng2, Ntpcr, Ntrk1, Ntrk2, Nuak1, Nuak2, Nub1, Nubp1, Nubp2, Nubpl, Nucb1, Nucb2, Nucks1, Nucleolin, Nudc, Nudcd1, Nudcd2, Nudt1, Nudt12, Nudt13, Nudt14, Nudt16, Nudt16l1,
Nudt17, Nudt18, Nudt19, Nudt2, Nudt21, Nudt22, Nudt3, Nudt4, Nudt5, Nudt6, Nudt7, Nudt8, Nudt9, Nuf2, Nufip1, Nufip2, Nuggc, Numb, Numbl, Nup107, Nup133, Nup153, Nup155, Nup188, Nup205,
Nup210, Nup210l, Nup214, Nup35, Nup37, Nup42, Nup43, Nup50, Nup54, Nup58, Nup62cl, Nup85, Nup88, Nup93, Nupr1, Nus1, Nusap1, Nutf2, Nvl, Nxf1, Nxn, Nxnl2, Nxpe3, Nxph1, Nxph3,
Nxph4, Nxt1, Nxt2, Nyap1, Nynrin, Oaf, Oard1, Oas1b, Oas1c, Oas1g, Oas2, Oasl1, Oat, Oaz1, Oaz2, Obi1, Obsl1, Ocel1, Ociad1, Ociad2, Ocln, Ocrl, Odad1, Odad3, Odad4,
Odc1, Odf2, Odf2l, Odr4, Ofd1, Oga, Ogdh, Ogdhl, Ogfod1, Ogfod2, Ogfod3, Ogfr, Ogfrl1, Ogg1, Ogt, Oip5, Ola1, Olfm1, Olfml2a, Olfml2b, Olfml3, Olig1, Olig2, Oma1, Onecut1,
Onecut2, Onecut3, Opa1, Opa3, Ophn1, Oplah, Opn1sw, Opn3, Oprd1, Oprk1, Oprm1, Optc, Optn, Or14j1, Or52n4, Orai1, Orai3, Orc1, Orc2, Orc3, Orc4, Orc5, Orc6, Ormdl1, Ormdl2,
Os9, Osbp, Osbp2, Osbpl10, Osbpl11, Osbpl1a, Osbpl2, Osbpl3, Osbpl5, Osbpl6, Osbpl7, Osbpl8, Osbpl9, Oscp1, Oser1, Osgep, Osgepl1, Osgin1, Osgin2, Osr2, Ost4, Ostc, Ostf1, Ostm1, Otop2,
Otos, Otp, Otub1, Otub2, Otud1, Otud3, Otud4, Otud5, Otud6b, Otud7a, Otud7b, Otulin, Otulinl, Otx1, Ovca2, Ovol3, Oxa1l, Oxct1, Oxct2a, Oxld1, Oxnad1, Oxr1, Oxsm, Oxsr1, P2rx2,
P2rx3, P2rx4, P2rx5, P2rx6, P2rx7, P2ry6, P3h1, P3h4, P4ha1, P4ha2, P4ha3, P4hb, P4htm, Pa2g4, Pabir1, Pabir2, Pabpc1, Pabpc4, Pabpc6, Pabpn1, Pacc1, Pacrg, Pacrgl, Pacs1, Pacs2,
Pacsin1, Pacsin2, Pacsin3, Padi2, Padi3, Padi4, Padi6, Paf1, Pafah1b1, Pafah1b2, Pafah1b3, Pafah2, Pag1, Pagr1a, Pagr1b, Paics, Paip1, Paip2, Paip2b, Pak1, Pak1ip1, Pak2, Pak4, Pak5, Pak6,
Pakap, Palb2, Pald1, Palld, Palm, Palm3, Pals1, Pals2, Pam, Pam16, Pan2, Pan3, Pank1, Pank2, Pank3, Panx1, Paox, Papola, Papolb, Papolg, Papss1, Paqr3, Paqr4, Paqr5, Paqr6,
Paqr7, Paqr8, Pard3, Pard6a, Pard6b, Pard6g, Parg, Park7, Parl, Parm1, Parn, Parp11, Parp12, Parp2, Parp3, Parp4, Parp6, Parp9, Parpbp, Pars2, Parva, Pask, Pate2, Patj, Patl1,
Patl2, Patz1, Pawr, Pax2, Pax5, Pax7, Paxbp1, Paxip1, Paxx, Pbdc1, Pbk, Pbld1, Pbld2, Pbrm1, Pbx1, Pbx2, Pbx3, Pbx4, Pcbd2, Pcbp1, Pcbp2, Pcbp3, Pcbp4, Pcca, Pccb,
Pcdh1, Pcdh10, Pcdh17, Pcdh19, Pcdh7, Pcdh8, Pcdh9, Pcdha11, Pcdha12, Pcdha2, Pcdha3, Pcdha5, Pcdha6, Pcdhac1, Pcdhb11, Pcdhb13, Pcdhb14, Pcdhb16, Pcdhb18, Pcdhb2, Pcdhb20, Pcdhb21, Pcdhb6, Pcdhga1, Pcdhga10,
Pcdhga11, Pcdhga2, Pcdhga3, Pcdhga4, Pcdhga5, Pcdhga6, Pcdhga7, Pcdhga8, Pcdhga9, Pcdhgb1, Pcdhgb2, Pcdhgb4, Pcdhgb5, Pcdhgb6, Pcdhgb7, Pcdhgc3, Pcdhgc4, Pced1a, Pced1b, Pcf11, Pcgf1, Pcgf2, Pcgf3, Pcgf5, Pcgf6,
Pcid2, Pcif1, Pck2, Pclaf, Pclo, Pcm1, Pcmt1, Pcmtd1, Pcmtd2, Pcna, Pcnp, Pcnt, Pcnx1, Pcnx2, Pcnx3, Pcnx4, Pcolce, Pcp4, Pcp4l1, Pcsk1, Pcsk4, Pcsk5, Pcsk6, Pcsk7, Pctp,
Pcx, Pcyox1, Pcyox1l, Pcyt1a, Pcyt2, Pdap1, Pdcd10, Pdcd11, Pdcd2, Pdcd2l, Pdcd4, Pdcd5, Pdcd6, Pdcd6ip, Pdcd7, Pdcl, Pdcl2, Pdcl3, Pde10a, Pde11a, Pde12, Pde1b, Pde3b, Pde4a, Pde4c,
Pde4d, Pde4dip, Pde5a, Pde6d, Pde7a, Pde8a, Pde8b, Pde9a, Pdf, Pdgfa, Pdgfc, Pdgfd, Pdgfra, Pdgfrl, Pdha1, Pdhb, Pdhx, Pdia3, Pdia4, Pdia5, Pdia6, Pdik1l, Pdk1, Pdk2, Pdk3,
Pdk4, Pdlim1, Pdlim2, Pdlim3, Pdlim5, Pdlim7, Pdp1, Pdp2, Pdpk1, Pdpn, Pdpr, Pdrg1, Pds5a, Pds5b, Pdss1, Pdss2, Pdx1, Pdxdc1, Pdxk, Pdxp, Pdyn, Pdzd11, Pdzd2, Pdzd4, Pdzd7,
Pdzd8, Pdzd9, Pdzrn3, Pea15a, Peak1, Pear1, Pebp1, Pecr, Peds1, Pef1, Peg10, Peg12, Peg3, Peli1, Peli3, Pelo, Pelp1, Pemt, Penk, Pepd, Pepf, Per1, Per2, Per3, Perp,
Pes1, Pet100, Pet117, Pex1, Pex10, Pex11a, Pex11b, Pex11g, Pex12, Pex13, Pex14, Pex16, Pex19, Pex26, Pex3, Pex5, Pex5l, Pex6, Pex7, Pfas, Pfdn1, Pfdn2, Pfdn4, Pfdn5, Pfdn6,
Pfkfb1, Pfkfb2, Pfkfb3, Pfkfb4, Pfkl, Pfkm, Pfkp, Pfn1, Pfn2, Pfn4, Pgam1, Pgam5, Pgap1, Pgap2, Pgap3, Pgap4, Pgap6, Pgbd1, Pgbd5, Pgd, Pgf, Pgghg, Pgk1, Pgls, Pglyrp1,
Pgm2, Pgm2l1, Pgm3, Pgp, Pgpep1, Pgpep1l, Pgrmc1, Pgrmc2, Pgs1, Phactr2, Phactr3, Phactr4, Phax, Phb1, Phb2, Phc2, Phc3, Pheta1, Pheta2, Phf1, Phf11, Phf12, Phf13, Phf14, Phf19,
Phf2, Phf20, Phf20l1, Phf21a, Phf21b, Phf23, Phf24, Phf3, Phf5a, Phf6, Phf7, Phf8, Phgdh, Phip, Phka1, Phka2, Phkb, Phkg1, Phkg2, Phlda3, Phldb1, Phldb2, Phldb3, Phlpp1, Phlpp2,
Phospho1, Phospho2, Phox2a, Phpt1, Phrf1, Phtf1, Phtf2, Phyh, Phyhd1, Phyhip, Phyhipl, Phykpl, Pi4k2a, Pi4k2b, Pi4ka, Pi4kb, Pianp, Pias1, Pias2, Pias3, Pias4, Picalm, Pick1, Pid1, Pidd1,
Pierce2, Piezo1, Piga, Pigb, Pigc, Pigf, Pigg, Pigh, Pigk, Pigl, Pigm, Pign, Pigo, Pigp, Pigq, Pigs, Pigt, Pigu, Pigv, Pigw, Pigx, Pigyl, Pigz, Pih1d1, Pih1d2,
Pik3c2a, Pik3c3, Pik3ca, Pik3cb, Pik3cd, Pik3ip1, Pik3r1, Pik3r2, Pik3r3, Pik3r4, Pik3r5, Pikfyve, Pim3, Pimreg, Pin1, Pin4, Pink1, Pinx1, Pip4k2a, Pip4k2b, Pip4k2c, Pip4p1, Pip4p2, Pip5k1a, Pip5k1b,
Pip5k1c, Pip5kl1, Pipox, Pir, Pisd, Pithd1, Pitpna, Pitpnb, Pitpnc1, Pitpnm1, Pitpnm2, Pitpnm3, Pitrm1, Pitx1, Pitx2, Pitx3, Pja1, Pja2, Pjvk, Pkd1, Pkd2l2, Pkdcc, Pkdrej, Pkia, Pkib,
Pkig, Pklr, Pkm, Pkmyt1, Pkn1, Pkn2, Pkn3, Pknox1, Pknox2, Pkp2, Pkp3, Pkp4, Pla2g10, Pla2g12a, Pla2g15, Pla2g1b, Pla2g2c, Pla2g5, Pla2g6, Pla2g7, Pla2r1, Plaa, Plaat1, Plaat3, Plag1,
Plagl1, Plagl2, Plat, Plau, Plbd2, Plcb1, Plcb2, Plcb3, Plcb4, Plcd1, Plcd3, Plce1, Plcg1, Plcg2, Plch1, Plch2, Plcl2, Plcxd1, Plcxd2, Pld2, Pld3, Pld4, Pld6, Plec, Plek2,
Plekha1, Plekha2, Plekha3, Plekha4, Plekha5, Plekha6, Plekha7, Plekha8, Plekhb1, Plekhb2, Plekhd1, Plekhf1, Plekhf2, Plekhg1, Plekhg2, Plekhg3, Plekhg4, Plekhg5, Plekhh1, Plekhh2, Plekhh3, Plekhj1, Plekhm1, Plekhm2, Plekhm3,
Plekho1, Plekho2, Plet1, Plgrkt, Plin2, Plin3, Plin5, Plk1, Plk2, Plk3, Plk5, Pllp, Plod1, Plod2, Plod3, Plp2, Plpbp, Plpp1, Plpp2, Plpp3, Plpp4, Plpp5, Plpp6, Plpp7, Plppr2,
Plppr3, Plrg1, Pls1, Pls3, Plscr1, Plscr3, Pltp, Plxdc1, Plxna1, Plxna2, Plxna3, Plxnb1, Plxnb2, Plxnc1, Plxnd1, Pmaip1, Pmepa1, Pmf1, Pmis2, Pml, Pmm1, Pmm2, Pmp22, Pmpca, Pmpcb,
Pms1, Pms2, Pmvk, Pnck, Pnisr, Pnkd, Pnkp, Pnldc1, Pnma2, Pnma8b, Pnmt, Pnn, Pno1, Pnp, Pnpla1, Pnpla2, Pnpla3, Pnpla6, Pnpla7, Pnpla8, Pnpo, Pnpt1, Pnrc1, Pnrc2, Poc1a,
Poc1b, Poc5, Podn, Podnl1, Podxl, Podxl2, Pofut1, Pofut2, Pogk, Poglut1, Poglut2, Poglut3, Pogz, Pola1, Pola2, Polb, Pold1, Pold2, Pold3, Pold4, Poldip2, Poldip3, Pole, Pole2, Pole3,
Pole4, Polg, Polg2, Polh, Poli, Polk, Poll, Polm, Poln, Polq, Polr1a, Polr1b, Polr1c, Polr1d, Polr1e, Polr1f, Polr1g, Polr1h, Polr1has, Polr2a, Polr2b, Polr2c, Polr2d, Polr2e, Polr2f,
Polr2g, Polr2h, Polr2i, Polr2j, Polr2k, Polr2l, Polr2m, Polr3a, Polr3b, Polr3c, Polr3d, Polr3e, Polr3f, Polr3g, Polr3gl, Polr3h, Polr3k, Polrmt, Pom121, Pomgnt1, Pomgnt2, Pomk, Pomp, Pomt1, Pon2,
Pop1, Pop4, Pop5, Pop7, Popdc1, Por, Porcn, Pot1a, Pot1b, Pou2af3, Pou2f1, Pou2f2, Pou3f3, Pou4f1, Pou5f1, Pou6f1, Ppa1, Ppa2, Ppan, Ppara, Ppard, Ppargc1b, Ppat, Ppcdc, Ppcs,
Ppdpf, Ppef2, Ppfia1, Ppfia3, Ppfibp1, Ppfibp2, Pphln1, Ppia, Ppic, Ppid, Ppie, Ppif, Ppig, Ppih, Ppil1, Ppil2, Ppil3, Ppil4, Ppil6, Ppip5k1, Ppl, Ppm1a, Ppm1b, Ppm1d, Ppm1e,
Ppm1f, Ppm1g, Ppm1h, Ppm1j, Ppm1k, Ppm1l, Ppm1m, Ppm1n, Ppme1, Ppox, Ppp1ca, Ppp1cb, Ppp1cc, Ppp1r10, Ppp1r11, Ppp1r12a, Ppp1r12b, Ppp1r12c, Ppp1r13b, Ppp1r13l, Ppp1r14a, Ppp1r14b, Ppp1r14d, Ppp1r15a, Ppp1r15b,
Ppp1r16a, Ppp1r16b, Ppp1r18, Ppp1r1a, Ppp1r2, Ppp1r21, Ppp1r26, Ppp1r35, Ppp1r36, Ppp1r36dn, Ppp1r37, Ppp1r3b, Ppp1r3c, Ppp1r3e, Ppp1r3f, Ppp1r42, Ppp1r7, Ppp1r8, Ppp1r9a, Ppp1r9b, Ppp2ca, Ppp2cb, Ppp2r1a, Ppp2r1b, Ppp2r2b,
Ppp2r2c, Ppp2r2d, Ppp2r3a, Ppp2r3c, Ppp2r3d, Ppp2r5a, Ppp2r5b, Ppp2r5c, Ppp2r5d, Ppp2r5e, Ppp3ca, Ppp3cb, Ppp3cc, Ppp3r1, Ppp4c, Ppp4r1, Ppp4r2, Ppp4r3a, Ppp4r3b, Ppp4r4, Ppp5c, Ppp6r1, Ppp6r3, Pprc1, Ppt1,
Ppt2, Pptc7, Ppwd1, Pqbp1, Pradc1, Praf2, Prag1, Pramel12, Pramel13, Prc1, Prcc, Prcp, Prdm1, Prdm10, Prdm11, Prdm14, Prdm15, Prdm16, Prdm2, Prdm4, Prdm5, Prdm6, Prdm9, Prdx1, Prdx2,
Prdx3, Prdx4, Prdx5, Prdx6, Preb, Prelid1, Prelid2, Prelid3a, Prelid3b, Prep, Prepl, Prex1, Prickle2, Prickle4, Prim1, Prim2, Prima1, Primpol, Prkaa1, Prkaa2, Prkab1, Prkab2, Prkaca, Prkacb, Prkag1,
Prkag2, Prkag3, Prkar1b, Prkar2a, Prkar2b, Prkca, Prkcb, Prkcd, Prkce, Prkcg, Prkch, Prkci, Prkcsh, Prkcz, Prkd1, Prkd2, Prkd3, Prkdc, Prkg2, Prkn, Prkra, Prkrip1, Prkx, Prlr, Prm1,
Prm2, Prmt2, Prmt3, Prmt5, Prmt6, Prmt7, Prmt9, Prn, Prnd, Prnp, Prob1, Proca1, Prodh, Prodh2, Prok2, Prokr1, Prom2, Prorp, Prorsd1, Pros1, Proser1, Proser2, Proser3, Prox1, Prpf18,
Prpf19, Prpf3, Prpf31, Prpf38a, Prpf38b, Prpf39, Prpf4, Prpf40a, Prpf40b, Prpf4b, Prpf6, Prpf8, Prps1, Prps1l3, Prpsap1, Prpsap2, Prr11, Prr12, Prr13, Prr14, Prr14l, Prr15l, Prr16, Prr18, Prr19,
Prr23a1, Prr23a2, Prr23a3, Prr3, Prr36, Prr5, Prr7, Prrc1, Prrc2a, Prrc2b, Prrc2c, Prrg1, Prrg2, Prrg4, Prrt1b, Prrt2, Prrt3, Prrx2, Prss16, Prss27, Prss32, Prss35, Prss36, Prss38, Prss41,
Prss42, Prss44, Prss45, Prss48, Prss50, Prss8, Prtn3, Prune1, Prune2, Prx, Prxl2a, Prxl2b, Prxl2c, Psap, Psat1, Psd, Psd3, Psen1, Psen2, Psenen, Psg16, Psg19, Psip1, Pskh1, Psma1,
Psma2, Psma3, Psma4, Psma5, Psma6, Psma7, Psma8, Psmb1, Psmb10, Psmb11, Psmb2, Psmb3, Psmb4, Psmb5, Psmb6, Psmb7, Psmb9, Psmc1, Psmc2, Psmc3, Psmc3ip, Psmc4, Psmc5, Psmc6, Psmd1,
Psmd10, Psmd11, Psmd12, Psmd13, Psmd14, Psmd2, Psmd3, Psmd4, Psmd5, Psmd6, Psmd7, Psmd8, Psmd9, Psme1, Psme2, Psme3, Psme3ip1, Psme4, Psmf1, Psmg1, Psmg2, Psmg3, Psmg4, Pspc1, Psph,
Psrc1, Pstk, Pstpip1, Pstpip2, Ptbp1, Ptbp3, Ptcd1, Ptcd2, Ptcd3, Ptch1, Ptch2, Ptdss2, Pten, Pter, Ptger3, Ptger4, Ptges, Ptges2, Ptges3, Ptges3l, Ptgfrn, Ptgir, Ptgr1, Ptgr2, Ptgr3,
Ptgs2, Pthlh, Ptk2, Ptk2b, Ptk7, Ptma, Ptms, Ptov1, Ptp4a1, Ptp4a2, Ptp4a3, Ptpa, Ptpdc1, Ptpn1, Ptpn11, Ptpn12, Ptpn13, Ptpn14, Ptpn18, Ptpn2, Ptpn20, Ptpn21, Ptpn23, Ptpn3, Ptpn4,
Ptpn5, Ptpn6, Ptpn7, Ptpn9, Ptpra, Ptprd, Ptpre, Ptprf, Ptprg, Ptprj, Ptprk, Ptprm, Ptprn, Ptprn2, Ptprr, Ptprs, Ptprt, Ptpru, Ptprz1, Ptrh1, Ptrh2, Ptrhd1, Pts, Pttg1ip, Puf60,
Pum1, Pum2, Pum3, Pura, Purb, Purg, Pus1, Pus10, Pus3, Pus7, Pus7l, Pusl1, Pvr, Pwp1, Pwp2, Pwwp2a, Pwwp2b, Pwwp3a, Pwwp3b, Pxk, Pxmp2, Pxmp4, Pxn, Pxylp1, Pycard,
Pycr1, Pycr2, Pygb, Pygl, Pygo2, Pym1, Pyroxd1, Pyroxd2, Pyurf, Qars1, Qdpr, Qki, Qng1, Qpctl, Qprt, Qrich1, Qrsl1, Qser1, Qsox1, Qtgal, Qtman, Qtrt1, Qtrt2, R3hcc1, R3hcc1l,
R3hdm1, R3hdm2, R3hdm4, Rab10, Rab11a, Rab11b, Rab11fip1, Rab11fip2, Rab11fip3, Rab11fip4, Rab11fip5, Rab12, Rab13, Rab14, Rab15, Rab18, Rab1a, Rab1b, Rab20, Rab21, Rab22a, Rab23, Rab24, Rab26, Rab27a,
Rab28, Rab29, Rab2a, Rab2b, Rab30, Rab31, Rab32, Rab33a, Rab33b, Rab34, Rab35, Rab36, Rab37, Rab38, Rab39a, Rab3a, Rab3b, Rab3c, Rab3d, Rab3gap1, Rab3gap2, Rab3il1, Rab3ip, Rab40b, Rab40c,
Rab42, Rab4a, Rab4b, Rab5a, Rab5b, Rab5c, Rab5if, Rab6a, Rab6b, Rab7, Rab8a, Rab8b, Rab9, Rabac1, Rabep1, Rabep2, Rabepk, Rabgap1, Rabgap1l, Rabgef1, Rabggta, Rabggtb, Rabif, Rabl2, Rabl3,
Rabl6, Rac1, Rac3, Racgap1, Rack1, Rad1, Rad17, Rad18, Rad21, Rad23a, Rad23b, Rad50, Rad51ap1, Rad51b, Rad51c, Rad51d, Rad52, Rad54b, Rad54l, Rad54l2, Rad9a, Rad9b, Radil, Rae1, Raet1e,
Raf1, Rai1, Rai14, Rala, Ralb, Ralbp1, Ralgapa1, Ralgapa2, Ralgapb, Ralgds, Ralgps1, Ralgps2, Raly, Ramac, Ramacl, Ramp1, Ramp2, Ramp3, Ran, Ranbp1, Ranbp10, Ranbp17, Ranbp2, Ranbp3, Ranbp6,
Ranbp9, Rangap1, Rangrf, Rap1a, Rap1b, Rap1gap, Rap1gap2, Rap1gds1, Rap2a, Rap2c, Rapgef1, Rapgef2, Rapgef3, Rapgef6, Rapgefl1, Raph1, Rapsn, Rara, Rarb, Rarg, Rars1, Rars2, Rasa1, Rasa2, Rasa3,
Rasa4, Rasal1, Rasal2, Rasal3, Rasd1, Rasd2, Rasgef1a, Rasgef1c, Rasgrf1, Rasgrp1, Rasgrp2, Rasl10a, Rasl10b, Rasl11a, Rasl11b, Rasl12, Rasl2-9, Rassf1, Rassf10, Rassf2, Rassf3, Rassf4, Rassf5, Rassf6, Rassf7,
Rassf8, Raver1, Raver2, Rb1, Rb1cc1, Rbak, Rbbp4, Rbbp5, Rbbp6, Rbbp7, Rbbp9, Rbck1, Rbfa, Rbfox2, Rbfox3, Rbis, Rbks, Rbl1, Rbl2, Rbm10, Rbm11, Rbm12, Rbm12b1, Rbm12b2, Rbm14,
Rbm15, Rbm15b, Rbm17, Rbm18, Rbm19, Rbm20, Rbm22, Rbm24, Rbm25, Rbm26, Rbm27, Rbm3, Rbm33, Rbm34, Rbm38, Rbm39, Rbm4, Rbm42, Rbm43, Rbm44, Rbm45, Rbm46, Rbm47, Rbm48, Rbm4b,
Rbm5, Rbm6, Rbm7, Rbm8a, Rbms1, Rbms2, Rbmx, Rbmx2, Rbmxl1, Rbmxl2, Rbp4, Rbp7, Rbpj, Rbpjl, Rbpms, Rbpms2, Rbsn, Rbx1, Rc3h1, Rc3h2, Rcan1, Rcan2, Rcan3, Rcbtb1, Rcbtb2,
Rcc1, Rcc1l, Rcc2, Rccd1, Rce1, Rchy1, Rcl1, Rcn1, Rcn2, Rcn3, Rcor1, Rcor2, Rcor3, Rdh10, Rdh11, Rdh12, Rdh13, Rdh14, Rdh5, Rdm1, Rec114, Rec8, Reck, Recql, Recql4,
Recql5, Reep2, Reep3, Reep4, Reep5, Reep6, Rela, Relb, Relch, Rell1, Rell2, Relt, Rem2, Renbp, Repin1, Reps1, Reps2, Rer1, Rere, Rerg, Resf1, Rest, Retreg1, Retreg2, Retreg3,
Retsat, Rev1, Rev3l, Rex1bd, Rexo1, Rexo2, Rexo4, Rexo5, Rfc1, Rfc2, Rfc3, Rfc4, Rfc5, Rfesd, Rffl, Rfk, Rflna, Rflnb, Rfng, Rft1, Rfwd3, Rfx1, Rfx2, Rfx3, Rfx4,
Rfx5, Rfx7, Rfx8, Rfxank, Rfxap, Rgcc, Rgl1, Rgl2, Rgl3, Rgma, Rgmb, Rgp1, Rgs10, Rgs12, Rgs14, Rgs17, Rgs19, Rgs2, Rgs20, Rgs22, Rgs3, Rgs6, Rgs7, Rgs8, Rgs9,
Rgs9bp, Rhbdd1, Rhbdd2, Rhbdd3, Rhbdf2, Rhbdl1, Rhbdl2, Rhbdl3, Rhbg, Rhcg, Rhd, Rheb, Rhebl1, Rhno1, Rhoa, Rhob, Rhobtb1, Rhobtb2, Rhobtb3, Rhoc, Rhod, Rhof, Rhog, Rhoq, Rhot1,
Rhot2, Rhou, Rhov, Rhpn1, Rhpn2, Ribc1, Ribc2, Ric1, Ric3, Ric8a, Ric8b, Rictor, Rida, Rif1, Riiad1, Rilp, Rilpl1, Rilpl2, Rimbp2, Rimklb, Rims2, Rims3, Rims4, Rin1, Ring1,
Rint1, Riok1, Riok2, Riok3, Riox1, Riox2, Ripk1, Ripk2, Ripk3, Ripk4, Ripor1, Ripor2, Ripor3, Ripply3, Rit1, Rita1, Rlf, Rlim, Rln1, Rln3, Rmc1, Rmdn1, Rmdn2, Rmdn3, Rmi1,
Rmi2, Rmnd1, Rmnd5a, Rmnd5b, Rmp64, Rnase4, Rnase9, Rnaseh1, Rnaseh2a, Rnaseh2b, Rnaseh2c, Rnasek, Rnasel, Rnaset2a, Rnaset2b, Rnd1, Rnd2, Rnd3, Rnf10, Rnf103, Rnf11, Rnf111, Rnf113a1, Rnf113a2, Rnf114,
Rnf115, Rnf121, Rnf122, Rnf123, Rnf125, Rnf126, Rnf128, Rnf13, Rnf130, Rnf135, Rnf138, Rnf139, Rnf14, Rnf141, Rnf144a, Rnf144b, Rnf145, Rnf146, Rnf149, Rnf150, Rnf152, Rnf157, Rnf166, Rnf167, Rnf168,
Rnf169, Rnf17, Rnf170, Rnf181, Rnf182, Rnf185, Rnf187, Rnf19a, Rnf19b, Rnf2, Rnf20, Rnf207, Rnf213, Rnf214, Rnf215, Rnf216, Rnf217, Rnf220, Rnf227, Rnf24, Rnf25, Rnf26, Rnf31, Rnf32, Rnf38,
Rnf39, Rnf4, Rnf40, Rnf41, Rnf43, Rnf44, Rnf5, Rnf6, Rnf7, Rnf7l, Rnf8, Rnft1, Rnft2, Rnh1, Rnmt, Rnpc3, Rnpep, Rnpepl1, Rnps1, Ro60, Robo1, Robo3, Robo4, Rock1, Rock2,
Rogdi, Rom1, Romo1, Ropn1l, Ror1, Ror2, Rora, Rorc, Rp2, Rp9, Rpa1, Rpa3, Rpain, Rpap1, Rpap2, Rpap3, Rpe, Rpf1, Rpf2, Rpgr, Rpgrip1, Rpgrip1l, Rph3a, Rpia, Rpl10,
Rpl10a, Rpl10l, Rpl11, Rpl12, Rpl13, Rpl13a, Rpl14, Rpl15, Rpl17, Rpl18, Rpl18a, Rpl19, Rpl21, Rpl22, Rpl22l1, Rpl23, Rpl23a, Rpl24, Rpl26, Rpl27, Rpl27a, Rpl28, Rpl29, Rpl3, Rpl30,
Rpl31, Rpl32, Rpl34, Rpl35, Rpl35a, Rpl36, Rpl36-ps4, Rpl36a, Rpl37, Rpl37a, Rpl38, Rpl39, Rpl39l, Rpl4, Rpl41, Rpl5, Rpl6, Rpl7, Rpl7a, Rpl7l1, Rpl8, Rpl9, Rplp0, Rplp1, Rplp2,
Rpn1, Rpn2, Rpp14, Rpp21, Rpp25, Rpp25l, Rpp30, Rpp38, Rprd1a, Rprd1b, Rprd2, Rprm, Rps10, Rps11, Rps12, Rps13, Rps14, Rps15, Rps15a, Rps16, Rps17, Rps18, Rps19, Rps19bp1, Rps2,
Rps20, Rps21, Rps23, Rps23rg1, Rps24, Rps25, Rps26, Rps27, Rps27a, Rps27l, Rps28, Rps29, Rps3, Rps3a1, Rps4x, Rps5, Rps6, Rps6ka1, Rps6ka2, Rps6ka3, Rps6ka5, Rps6ka6, Rps6kb1, Rps6kb2, Rps6kc1,
Rps7, Rps8, Rps9, Rpsa, Rptor, Rpusd1, Rpusd2, Rpusd3, Rpusd4, Rraga, Rragb, Rragc, Rragd, Rras, Rras2, Rrbp1, Rreb1, Rrm1, Rrm2, Rrm2b, Rrn3, Rrp1, Rrp12, Rrp15, Rrp1b,
Rrp36, Rrp7a, Rrp8, Rrp9, Rrs1, Rsad1, Rsbn1, Rsbn1l, Rsf1, Rsl1, Rsl1d1, Rsl24d1, Rsph10b, Rsph3b, Rsph6a, Rsph9, Rspo1, Rspo4, Rspry1, Rsrc1, Rsrc2, Rsrp1, Rsu1, Rtca, Rtel1,
Rtf1, Rtf2, Rtkn, Rtkn2, Rtl6, Rtn1, Rtn2, Rtn3, Rtn4, Rtn4ip1, Rtn4r, Rtn4rl1, Rtn4rl2, Rtraf, Rttn, Rubcn, Rubcnl, Rufy1, Rufy2, Rufy3, Rufy4, Rundc1, Rundc3a, Rundc3b, Runx2,
Runx3, Rusc1, Rusc2, Rusf1, Ruvbl1, Ruvbl2, Rwdd1, Rwdd2a, Rwdd2b, Rwdd3, Rwdd4a, Rxfp2, Rxfp3, Rxra, Rxrb, Rxrg, Rxylt1, Rybp, Ryk, Ryr1, Ryr2, S100a1, S100a11, S100a13, S100a16,
S100a6, S100pbp, S1pr1, S1pr2, S1pr3, S1pr5, Saal1, Sac3d1, Sack1b, Sack1d, Sack1e, Sack1f, Sack1g, Sack1h, Sacm1l, Sacs, Sae1, Safb, Safb2, Sall3, Sall4, Samd1, Samd10, Samd12, Samd13,
Samd14, Samd15, Samd4, Samd7, Samd8, Samd9l, Samhd1, Samm50, Samtor, Sanbr, Sap25, Sap30, Sap30bp, Sapcd2, Sar1b, Saraf, Sarm1, Sarnp, Sars1, Sars2, Sart1, Sart3, Sash1, Sass6, Sat1,
Sat2, Satb1, Satb2, Sav1, Saxo2, Saxo6, Saysd1, Sbds, Sbf1, Sbf2, Sbk1, Sbk2, Sbno1, Sbno2, Sc5d, Scaf1, Scaf11, Scaf4, Scaf8, Scai, Scamp1, Scamp2, Scamp3, Scamp4, Scamp5,
Scand1, Scap, Scara5, Scarb1, Scarb2, Scarf2, Sccpdh, Scd1, Scd2, Scfd1, Scfd2, Scg2, Scg3, Scg5, Scgb1c1, Schip1, Sclt1, Scly, Scmh1, Scn1a, Scn1b, Scn2a, Scn3a, Scn3b, Scn5a,
Scn8a, Scnm1, Scnn1a, Scnn1b, Scnn1g, Sco1, Sco2, Scoc, Scp2, Scpep1, Scrib, Scrn1, Scrn2, Scrn3, Scrt1, Sct, Scube1, Scube2, Scube3, Scx, Scyl1, Scyl2, Sdad1, Sdc1, Sdc2,
Sdc3, Sdc4, Sdcbp, Sdccag8, Sde2, Sdf2, Sdf2l1, Sdf4, Sdha, Sdhaf2, Sdhaf3, Sdhaf4, Sdhb, Sdhc, Sdhd, Sdk1, Sdk2, Sdr42e1, Sds, Sec11a, Sec11c, Sec13, Sec14l1, Sec14l2, Sec14l4,
Sec14l5, Sec16a, Sec22a, Sec22b, Sec22c, Sec23a, Sec23b, Sec23ip, Sec24a, Sec24b, Sec24c, Sec24d, Sec31a, Sec31b, Sec61a1, Sec61a2, Sec61b, Sec61g, Sec62, Sec63, Secisbp2, Secisbp2l, Seh1l, Sel1l, Selenbp1,
Selenof, Selenoh, Selenoi, Selenok, Selenom, Selenon, Selenoo, Selenop, Selenos, Selenot, Selenov, Selenow, Sell, Selplg, Sem1, Sema3b, Sema3c, Sema3f, Sema3g, Sema4a, Sema4b, Sema4c, Sema4d, Sema4f, Sema4g,
Sema5a, Sema5b, Sema6a, Sema6b, Sema6c, Sema6d, Sema7a, Senp1, Senp2, Senp3, Senp5, Senp6, Senp7, Senp8, Sephs1, Sephs2, Sepsecs, Septin1, Septin10, Septin11, Septin2, Septin4, Septin5, Septin6, Septin7,
Septin8, Septin9, Serac1, Serbp1, Serf1, Serf2, Sergef, Serhl, Serinc1, Serinc2, Serinc4, Serinc5, Serp1, Serp2, Serpinb6a, Serpinb9, Serpine1, Serpine2, Serping1, Serpinh1, Serpini1, Sertad1, Sertad2, Sertad3, Sertad4,
Sertm1, Sesn1, Sesn2, Sesn3, Sestd1, Set, Setbp1, Setd1a, Setd1b, Setd2, Setd3, Setd5, Setd6, Setd7, Setdb2, Setmar, Setx, Sez6, Sez6l, Sez6l2, Sf1, Sf3a1, Sf3a2, Sf3a3, Sf3b1
